# DNA polymerase processivity factor activity

Organism: Drosophila melanogaster
Source: Gene Ontology annotations
Aspect: molecular function
Evidence codes: IBA biological aspect of ancestor; IEA electronic annotation; IMP mutant phenotype; ISS sequence or structural similarity; NAS non-traceable author statement

An enzyme regulator activity that increases the processivity of polymerization by DNA polymerase, by allowing the polymerase to move rapidly along DNA while remaining topologically bound to it.

Genes annotated directly (4):
- PolD3 (DNA polymerase delta subunit 3): enables, IMP PMID:22532806
- PCNA (Proliferating cell nuclear antigen): enables, IEA; IBA
- PCNA2 (Proliferating cell nuclear antigen 2): enables, IEA; IBA
- PolG2 (DNA polymerase gamma subunit 2): enables, IBA; ISS PMID:19858216

Complexes and other annotated entities (1):
- PCNA homotrimer: enables, NAS PMID:10747065

Identifier: GO:0030337
Synonyms: processivity clamp
Parent terms: is a enzyme activator activity
